Organism: Candida albicans SC5314
Source: Gene Ontology annotations
Aspect: molecular function
Evidence codes: IBA biological aspect of ancestor

Genes annotated directly (1):
- SER2: enables, IBA

GO term: L-phosphoserine phosphatase activity
Catalysis of the reaction: O-phospho-L-serine + H2O = L-serine + phosphate, on a free amino acid.
Identifier: GO:0036424
Parent terms: is a phosphatase activity
